pellucida
Homo sapiens, Harmonizome dataset GeneRIF Biological Term Annotations

Set type: biological term
Association: gene-biological term associations from literature-supported statements describing functions of genes
Measurement: association by literature curation

Genes (18):
- ACR (acrosin)
- CRISP1 (cysteine rich secretory protein 1)
- FIGLA (folliculogenesis specific bHLH transcription factor)
- FUT5 (fucosyltransferase 5)
- INHBA (inhibin subunit beta A)
- NEU1 (neuraminidase 1)
- NEU3 (neuraminidase 3)
- PAEP (progestagen associated endometrial protein)
- SMOC1 (SPARC related modular calcium binding 1)
- SPA17 (sperm autoantigenic protein 17)
- SPAG8 (sperm associated antigen 8)
- TECTA (tectorin alpha)
- ZP1 (zona pellucida glycoprotein 1)
- ZP2 (zona pellucida glycoprotein 2)
- ZP3 (zona pellucida glycoprotein 3)
- ZP4 (zona pellucida glycoprotein 4)
- ZPBP (zona pellucida binding protein)
- ZPBP2 (zona pellucida binding protein 2)
